Organism: Gallus gallus
Source: Gene Ontology annotations
Aspect: biological process
Evidence codes: IEA electronic annotation

Genes annotated directly (3):
- VPS54 (VPS54 subunit of GARP complex): involved in, IEA
- NR3C1 (nuclear receptor subfamily 3 group C member 1): involved in, IEA
- QKI (QKI, KH domain containing RNA binding): involved in, IEA

Further genes annotated to more specific terms (1):
APP

GO term: microglia differentiation
The process in which a relatively unspecialized cell acquires specialized features of a microglial cell. Microglia are glial cells that act as the immune cells of the central nervous system. They form part of the supporting structure of this system.
Identifier: GO:0014004
Synonyms: microglial cell differentiation
Parent terms: is a glial cell differentiation; is a macrophage differentiation; part of central nervous system development
Child terms with annotated genes: microglia development (1)
